Organism: Homo sapiens
Source: miEAA, miRTarBase mature

microRNAs (1):
- hsa-miR-124-3p

microRNA set: HKDC1
